Phenotype: ataxia
Species: Rattus norvegicus
Database: Rat Genome Database, Mammalian Phenotype annotations
Description: inability to coordinate voluntary muscular movements
Identifier: MP:0001393
Parent terms: is a abnormal motor coordination/balance; is a abnormal locomotor coordination

Genes whose perturbation gives this phenotype (1):
- Myo5a (myosin VA): PMID:17185506
